Compound: hesperadin
Species: Homo sapiens
Database: DSigDB
Evidence: ChEMBL activity

Targets (80):
- ACVRL1 (activin A receptor like type 1)
- ALK (ALK receptor tyrosine kinase)
- AURKA (aurora kinase A)
- AURKB (aurora kinase B)
- AXL (AXL receptor tyrosine kinase)
- BLK (BLK proto-oncogene, Src family tyrosine kinase)
- BMP2K (BMP2 inducible kinase)
- BRSK2 (BR serine/threonine kinase 2)
- BTK (Bruton tyrosine kinase)
- CDK16 (cyclin dependent kinase 16)
- CLK1 (CDC like kinase 1)
- CLK2 (CDC like kinase 2)
- CLK4 (CDC like kinase 4)
- CSF1R (colony stimulating factor 1 receptor)
- CSK (C-terminal Src kinase)
- CSNK2A1 (casein kinase 2 alpha 1)
- CSNK2A2 (casein kinase 2 alpha 2)
- EIF2AK4 (eukaryotic translation initiation factor 2 alpha kinase 4)
- EPHA3 (EPH receptor A3)
- EPHA5 (EPH receptor A5)
- EPHA6 (EPH receptor A6)
- EPHA7 (EPH receptor A7)
- EPHB1 (EPH receptor B1)
- FER (FER tyrosine kinase)
- FES (FES proto-oncogene, tyrosine kinase)
- FGFR1 (fibroblast growth factor receptor 1)
- FGFR3 (fibroblast growth factor receptor 3)
- FGFR4 (fibroblast growth factor receptor 4)
- FLT3 (fms related receptor tyrosine kinase 3)
- FYN (FYN proto-oncogene, Src family tyrosine kinase)
- HCK (HCK proto-oncogene, Src family tyrosine kinase)
- IGF1R (insulin like growth factor 1 receptor)
- INSR (insulin receptor)
- INSRR (insulin receptor related receptor)
- KDR (kinase insert domain receptor)
- LCK (LCK proto-oncogene, Src family tyrosine kinase)
- LTK (leukocyte receptor tyrosine kinase)
- MAP4K5 (mitogen-activated protein kinase kinase kinase kinase 5)
- MAPK10 (mitogen-activated protein kinase 10)
- MAPK8 (mitogen-activated protein kinase 8)
- MARK1 (microtubule affinity regulating kinase 1)
- MARK4 (microtubule affinity regulating kinase 4)
- MERTK (MER proto-oncogene, tyrosine kinase)
- MUSK (muscle associated receptor tyrosine kinase)
- NEK2 (NIMA related kinase 2)
- NTRK1 (neurotrophic receptor tyrosine kinase 1)
- NTRK2 (neurotrophic receptor tyrosine kinase 2)
- NTRK3 (neurotrophic receptor tyrosine kinase 3)
- PAK3 (p21 (RAC1) activated kinase 3)
- PAK5 (p21 (RAC1) activated kinase 5)
- PDGFRB (platelet derived growth factor receptor beta)
- PHKG2 (phosphorylase kinase catalytic subunit gamma 2)
- PLK4 (polo like kinase 4)
- PRKAA1 (protein kinase AMP-activated catalytic subunit alpha 1)
- PRKAA2 (protein kinase AMP-activated catalytic subunit alpha 2)
- PTK2 (protein tyrosine kinase 2)
- PTK2B (protein tyrosine kinase 2 beta)
- RET (ret proto-oncogene)
- ROS1 (ROS proto-oncogene 1, receptor tyrosine kinase)
- RPS6KA1 (ribosomal protein S6 kinase A1)
- RPS6KA3 (ribosomal protein S6 kinase A3)
- RPS6KA4 (ribosomal protein S6 kinase A4)
- RPS6KA5 (ribosomal protein S6 kinase A5)
- SLK (STE20 like kinase)
- SRC (SRC proto-oncogene, non-receptor tyrosine kinase)
- SRPK1 (SRSF protein kinase 1)
- STK10 (serine/threonine kinase 10)
- STK16 (serine/threonine kinase 16)
- STK17A (serine/threonine kinase 17a)
- STK3 (serine/threonine kinase 3)
- STK33 (serine/threonine kinase 33)
- STK38L (serine/threonine kinase 38 like)
- STK4 (serine/threonine kinase 4)
- TGFBR1 (transforming growth factor beta receptor 1)
- TNIK (TRAF2 and NCK interacting kinase)
- TTK (TTK protein kinase)
- TXK (TXK tyrosine kinase)
- TYK2 (tyrosine kinase 2)
- ULK3 (unc-51 like kinase 3)
- YES1 (YES proto-oncogene 1, Src family tyrosine kinase)
